# aortic root

Organism: Homo sapiens
Source: Harmonizome dataset TISSUES Text-mining Tissue Protein Expression Evidence Scores
Set type: tissue
Association: protein-tissue associations from automated text-mining of biomedical literature
Measurement: association by text-mining

The part of the aorta attached to the atrioventricular fibrous rings and myocardium. (BRENDA Tissue and Enzyme Source Ontology, BTO_0004695)

Genes (163):
APOE, FBN1, LDLR, VCAM1, TGFBR1, ALDH8A1, ABCA1, TGFBR2, LPA, FBN2, KANSL1, GAR1, SGMS2, APOA1, SCARB1, SLC2A10, P2RY13, LRRC3, MMP9, ACE, CCL2, CETP, CNR2, HLA-DQB2, ABCG1,
APOB, CRP, ICAM1, CSGALNACT2, RAET1L, PRAC1, ELN, PIK3C2A, SPPL2C, C1QA, PKIG, TNNT2, SAMD8, MMP2, SMAD3, NPPA, NOTCH1, SCARB2, NOS3, SELP, CD36, B3GAT3, ACTA2, ABCA5, ALB,
BRINP3, IL12B, CD68, PPARG, FYRD1, AMD1, APOC1, NPPB, PDZK1, PRSS30P, GEN1, CD4, CES3, FH, HBS1L, JKAMP, TGFB1, IL6, CSGALNACT1, BGN, SAA1, STN1, LAX1, REN, WRN,
UGT2B4, TNF, PTPRN2, MERTK, CCR5, BIN3, NT5M, IFIT3, TSPO, MMP3, TNNI3, CHST11, LACTB, ITGAM, POPDC1, SELE, SMCP, CDK13, POMT2, CCR2, F3, INS, SGCB, ABCG8, AEBP1,
AAAS, ALOX5AP, APOA2, TNFRSF12A, PDLIM1, SAA2, HOXC4, CRCP, ABCG5, PGRMC1, EFEMP2, EDN1, LYST, SOD2, PRRC2A, PLTP, NRG2, PTP4A1, ABCA2, LCAT, ADGRE1, P2RY14, LGALS3, OSBP, PLA2G10,
RAET1E, KCNB2, CPSF4, LIN7A, MMP13, PHLDA1, PGF, NPC1, AGT, PLA2G7, GZMK, PLN, NNMT, NPY5R, SLC10A2, MMP8, LRSAM1, STK10, HAX1, CCR7, BMP8B, PERP, NCBP1, MSR1, NPY2R,
PON3, ALOX5, S100A9, SEMA3C, UBAP1, ABCB4, IL27RA, TIMP2, PLA2G1B, SQLE, TRIB3, NPY1R, PTCH2
